OTOP3 human tf ARCHS4 coexpression
Homo sapiens, Enrichr library ARCHS4 TFs Coexp

Set type: genes whose expression correlates most with the named gene across public RNA-seq samples
Resource: http://amp.pharm.mssm.edu/archs4

Genes (299):
DSC2, CRNN, GUCY2C, SETP21, C17orf78, LGALS4, SLC35B4, C1QBPP2, IKBKE, TMEM184A, SLC1A7, PIGR, APOBEC1, CDC27P3, TMEM238L, GZMOP, GHRHR, RP11-545A16.3, RP11-420J11.1, OVOL1, DRD5, KRT10, TRBJ1-6, ZNF750, KLF5,
CTD-2302E22.1, CES2, RP11-728K20.1, CCDC22, MYO5B, DMBT1, ANAPC10P1, SH3RF2, FAM3B, MIX23P3, CLDN7, TRGV3, SPRR2D, SDCBP2, PADI1, LAD1, FAM25A, VILL, TGM3, XXBAC-BPG181B23.6, CYP2AB1P, GRTP1, KRT8P24, KRT8P41, RP11-638I8.1,
TRBJ1-4, VMA22, GOLGA8DP, SLC25A24P1, TBPL2, MAL, SDR9C7, RHCG, RP11-533F5.2, PRSS27, TRBJ1-3, CHRDL2, EDN2, SHROOM3, CICP24, GPR32, VNN1, RP11-356C4.6, SI, REG4, WDR64, PKP3, ENDOU, GOLM2P1, NKPD1,
TRBJ2-2, TPTE2P5, KCNK7, LY6G6C, LYPD2, TRIM15, KRT20, MISP, CRCT1, ATP8A2P3, RP11-188C12.2, ITPKC, CLDN4, C6orf132, RP11-163O19.8, NPHP4, SLX9P1, BIN2P2, EBLN2, SFN, PRSS22, ZNF683, CTD-3092A11.3, FGF10, KRT18P40,
SPINT1, LRRC52, NCCRP1, RP4-641G12.3, CTB-47B8.5, AL078584.1, RIPK3, FUT3, MLNR, NUDT7, LY6D, RP11-472F14.4, S100A14, RP4-592A1.2, EIF3KP1, SLC9A3P3, EMP1, KRT13, AP000344.4, SPINK5, SACK1C, RP11-618N24.1, INAVA, DDX18P5, RP5-1022E24.6,
C15orf62, CSTB, PKP1, BTNL8, POLL, POF1B, ST14, PGLYRP3, TFF3, MAB21L4, ATP8B1, AC090958.5, AC025263.3, CD8B, KRT78, KRT4, FABP1, KLK13, BNIPL, IL34, TRPM8, PRDM13, TSPAN8, MALL, GOLGA8IP,
SULT2B1, IGBP1P4, LCE1B, ZC3H3, TJP3, CICP13, MEIS3P1, TMEM45B, RDH13, NT5C1B, CYSRT1, TRAV13-1, PTK6, PRSS50, PLEKHN1, TMPRSS11B, SOWAHB, TRGJ2, KPLCE, LCE2D, EVPL, LGALS7, RP11-1074O12.1, RP11-269C4.1, CTNNA1P1,
PLS1, AC003006.7, HNRNPRP1, SPINK7, RP11-96C23.11, PAX9, EVPLL, ADGRG7, TRGV9, CD52, SPRR2A, CDX1, EPCAM, ALS2CL, CTD-3145H4.1, RAPGEFL1, FDPSP2, CNFN, HEPH, TGM1, ALOX12B, C1orf116, RPL18AP3, ANXA10, RP11-468O2.1,
ISX, MAP3K6, NAA60, CTD-2244C20.1, RNF186, CDH17, CTD-2301A4.1, SERPINB13, GJC2, SPNS2, RP11-382H24.2, MTTP, TRIM29, TRBJ1-2, SLURP1, IGHV3-62, SLC5A1, FAM90A23, LCE1C, SDR16C5, GOLPH3, FAM197Y2, RGL4, ELF3, LCE2B,
PHB1P3, CBLC, GAPDHP76, TMPRSS2, VSIG10L, GRHL3, B3GNT3, TM4SF20, MUC21, ECM1, OR7E162P, CERS3, SPRR1B, TMBIM1, PMS2P11, TMPRSS11D, CLDN23, DUOXA1, PTPRH, SPRR1A, SERPINA12, AC103563.4, FAM238A, IL36RN, SOWAHA,
RNF128, KHSRPP1, IFFO2, LYPD3, FOXN1, EPS8L1, KPRP, IHH, CRYBG2, SLC9A2, CA9, CTSE, PRR15L, IL36A, HLA-G, MAP2K4P1, CSTA, OR6E1P, GPALPP1, SCEL, AQP3, RP11-160C18.2, GPR61, RP11-178C3.6, TMPRSS11E,
PLA2G4F, RP11-177A2.5, SLC13A1, PPL, TERF1P1, TUBAP1, IVL, A2ML1, RP11-1212A22.7, VIL1, TRGJ1, ZP3RP, KNCN, GBP6, PLEKHG6, DUX4L9, MYRFL, GPR52, SLC35G6, KRT2, PSAT1P3, RP11-309L24.6, CH17-296N19.1, RP11-317B7.2
